PMC7504854 F3
Homo sapiens, Enrichr library PFOCR Pathways 2023

Study: PMC7504854
Set type: genes read from a pathway figure of a published paper
Resource: https://pfocr.wikipathways.org/

Genes (16):
- AK1 (adenylate kinase 1)
- FADD (Fas associated via death domain)
- GSDMD (gasdermin D)
- MAK (male germ cell associated kinase)
- MLKL (mixed lineage kinase domain like pseudokinase)
- MYD88 (MYD88 innate immune signal transduction adaptor)
- NLRP3 (NLR family pyrin domain containing 3)
- RIPK1 (receptor interacting serine/threonine kinase 1)
- RIPK3 (receptor interacting serine/threonine kinase 3)
- TAB2 (TGF-beta activated kinase 1 (MAP3K7) binding protein 2)
- TAB3 (TGF-beta activated kinase 1 (MAP3K7) binding protein 3)
- TNF (tumor necrosis factor)
- TRADD (TNFRSF1A associated via death domain)
- TRAF2 (TNF receptor associated factor 2)
- TRAF5 (TNF receptor associated factor 5)
- TRAF6 (TNF receptor associated factor 6)
